# gnrh2

Organism: Homo sapiens
Source: Harmonizome dataset GeneRIF Biological Term Annotations
Set type: biological term
Association: gene-biological term associations from literature-supported statements describing functions of genes
Measurement: association by literature curation

gonadotropin-releasing hormone 2. The protein encoded by this gene is a preproprotein that is cleaved to form a secreted 10 aa peptide hormone. The secreted decapeptide regulates reproduction in females by stimulating the secretion of both luteinizing- and follicle-stimulating hormones. Three transcript variants that encode unique proproteins but the same peptide hormone have been found for this gene. [provided by RefSeq, Jul 2008] (NCBI Entrez Gene Database, 2797)

Genes (2):
GNRH2, GNRHR2
